Organism: Homo sapiens
Source: MSigDB 2026.2.Hs, Human Phenotype Ontology

Members (20):
- ABCA1 (ATP binding cassette subfamily A member 1)
- ALG12 (ALG12 alpha-1,6-mannosyltransferase)
- ALG9 (ALG9 alpha-1,2-mannosyltransferase)
- APOB (apolipoprotein B)
- ATAD3A (ATPase family AAA domain containing 3A)
- DHCR7 (7-dehydrocholesterol reductase)
- FDFT1 (farnesyl-diphosphate farnesyltransferase 1)
- FLCN (folliculin)
- HSD3B7 (hydroxy-delta-5-steroid dehydrogenase, 3 beta- and steroid delta-isomerase 7)
- MSMO1 (methylsterol monooxygenase 1)
- MTTP (microsomal triglyceride transfer protein)
- PEX12 (peroxisomal biogenesis factor 12)
- PMM2 (phosphomannomutase 2)
- PNLIP (pancreatic lipase)
- PSAP (prosaposin)
- RAI1 (retinoic acid induced 1)
- SAR1B (secretion associated Ras related GTPase 1B)
- SERAC1 (serine active site containing 1)
- TAFAZZIN (tafazzin, phospholipid-lysophospholipid transacylase)
- UBE3B (ubiquitin protein ligase E3B)

Set: HP_HYPOCHOLESTEROLEMIA
Hypocholesterolemia. An decreased concentration of cholesterol in the blood. [HPO_CONTRIBUTOR:gcarletti]
Exact source: HP:0003146
